microRNA set: glycine binding (GO:0016594)
Species: Mus musculus
Database: miEAA, GO Annotations indirect mature

microRNAs (33):
- mmu-miR-466n-3p
- mmu-miR-466a-3p
- mmu-miR-760-5p
- mmu-miR-376c-3p
- mmu-miR-339-5p
- mmu-miR-9-5p
- mmu-miR-541-5p
- mmu-miR-34b-5p
- mmu-miR-216a-5p
- mmu-miR-223-3p
- mmu-miR-24-3p
- mmu-miR-466d-3p
- mmu-miR-329-3p
- mmu-miR-19b-3p
- mmu-miR-467g
- mmu-miR-181a-5p
- mmu-miR-362-5p
- mmu-miR-297b-3p
- mmu-miR-203-5p
- mmu-miR-669f-3p
- mmu-miR-669m-3p
- mmu-miR-466e-3p
- mmu-miR-216b-5p
- mmu-miR-136-5p
- mmu-miR-204-5p
- mmu-miR-26a-5p
- mmu-miR-15a-5p
- mmu-miR-140-5p
- mmu-miR-466i-3p
- mmu-miR-301b-3p
- mmu-miR-124-3p
- mmu-miR-362-3p
- mmu-miR-451a
